ketone body metabolic process
Homo sapiens, Harmonizome dataset GO Biological Process Annotations 2015

The chemical reactions and pathways involving ketone body. (Gene Ontology, GO_1902224)

Link: http://amigo.geneontology.org/amigo/term/GO:1902224
Set type: biological process

Genes (9):
OXCT2, HMGCL, HMGCLL1, HMGCS2, SLC27A5, TYRP1, OXCT1, ACAT1, BDH1
